Gene list: microvillus assembly
Species: Homo sapiens
Database: Harmonizome dataset GO Biological Process Annotations 2023
Description: Formation of a microvillus, a thin cylindrical membrane-covered projection on the surface of a cell. (Gene Ontology, GO_0030033)
Link: http://amigo.geneontology.org/amigo/term/GO_0030033
Set type: biological process
Association: gene-biological process associations from curated gene annotations
Measurement: association by literature curation

Genes (15):
ESPN, EZR, FXYD5, MAP4K4, MINK1, NHERF1, RAP1A, RAP1B, RAP2A, RAP2B, RAP2C, RAPGEF2, RAPGEF6, STK26, TNIK
